MP_ABSENT_OTOLITHS
Mus musculus, MSigDB 2026.2.Mm, Mammalian Phenotype Ontology

absence of the crystalline calciferous particles adhering to the otolithic membrane

Exact source: MP:0002978

Members (15):
- Ap3d1 (adaptor-related protein complex 3, delta 1 subunit)
- Atg4b (autophagy related 4B, cysteine peptidase)
- Atg5 (autophagy related 5)
- Atp2b2 (ATPase, Ca++ transporting, plasma membrane 2)
- Atp6v0a4 (ATPase, H+ transporting, lysosomal V0 subunit A4)
- Bloc1s5 (biogenesis of lysosomal organelles complex-1, subunit 5, muted)
- Cyba (cytochrome b-245, alpha polypeptide)
- Foxi1 (forkhead box I1)
- Lmx1a (LIM homeobox transcription factor 1 alpha)
- Nox3 (NADPH oxidase 3)
- Noxo1 (NADPH oxidase organizer 1)
- Otop1 (otopetrin 1)
- Scarb2 (scavenger receptor class B, member 2)
- Slc26a4 (solute carrier family 26, member 4)
- Zeb1 (zinc finger E-box binding homeobox 1)
